Organism: Homo sapiens
Source: Harmonizome dataset COMPARTMENTS Text-mining Protein Localization Evidence Scores
Set type: cellular component
Association: protein-cellular component associations from automated text-mining of biomedical literature
Measurement: association by text-mining

Genes (177):
SCG2, CHGA, NPS, SYP, ENO2, CHGB, TAC1, NPY, CALCA, RAB3A, TH, SLC18A2, VGF, SYTL4, CAPS2, CADPS2, MARCHF7, RAB27A, PDYN, SYT1, SYT7, STXBP1, POMC, SYT4, SST,
B3GAT1, SYT9, RPH3A, INS, PAM, GRP, SCAMP2, NSF, UNC13A, DBH, CPE, CADPS, NGF, UNC13B, BDNF, PNMT, RAB2A, SLC18A3, RAB3D, CRH, GAL, CGB5, CGB7, VIP, SNAP23,
STX1A, CGB3, NTS, CGB8, SYN1, CCK, RAB33A, CD99, GNAS, SCRG1, SYT3, RAB3B, GAST, SLC9B2, DNAJC5, SNAPIN, GAD2, ICA1, SCG3, PTPRN, SYT5, RAB3C, VAPA, NBEA, TRH,
RIMS2, RAB41, PCSK2, NAPA, OPRM1, PPCDC, NTF3, KIF1A, STX6, STXBP2, CABP7, NCAM1, CHST8, BOD1, SAC3D1, AMPH, SCAMP1, DNAJC5B, AVP, SCAMP5, NPPA, SYTL5, FOXM1, UHMK1, STXBP5,
VAMP2, PPY, SNX19, PLAT, BSN, RAB37, ACHE, VPS13A, REST, SLC17A8, CALN1, CHAT, GCG, EXPH5, VAMP3, TRPV1, PCSK1, INSM2, GNRH1, ARF4, CARTPT, RAB43, OPRK1, RALB, PPFIA3,
RESP18, PIP5KL1, ARF5, VAMP4, XPNPEP2, NMS, PPFIA1, DDC, NCS1, RAB22A, SLC7A4, STX2, RAB27B, PHF21A, SCAMP3, PCSK1N, SLC3A1, PIP5K1B, ARF6, DNM1, IL2RG, PIP5K1A, SLC17A7, RCAN2, PRICKLE1,
TAC3, SCG5, OXT, SLC6A2, ZFYVE26, BTC, CCL21, RAB8A, CDC16, TECTA, PLD1, ETV1, SYT2, HCRT, MADD, DPP8, EWSR1, TFDP3, TGOLN2, DPP9, FURIN, PNOC, FZD8, VAMP1, REN,
MYO5A, SELP

Gene list: dense core granule
Electron-dense organelle with a granular internal matrix; contains proteins destined to be secreted. (Gene Ontology, GO_0031045)
